GO term: voltage-gated chloride channel activity
Species: Candidozyma auris
Database: Gene Ontology annotations
Description: Enables the transmembrane transfer of a chloride ion by a voltage-gated channel. A voltage-gated channel is a channel whose open state is dependent on the voltage across the membrane in which it is embedded.
Identifier: GO:0005247
Synonyms: voltage gated chloride channel activity; voltage-dependent chloride channel activity
Parent terms: is a chloride channel activity; is a voltage-gated monoatomic anion channel activity
Aspect: molecular function
Evidence codes: IEA electronic annotation

Genes annotated directly: enables, IEA (5):
- B9J08_000405
- B9J08_000982
- CJI97_000405
- CJI97_001001
- CJI97_005594
